Phenotype: decreased RNA level during cellular response to thiamine starvation
Species: Schizosaccharomyces pombe
Database: PomBase single-locus phenotype annotations
Description: A cell phenotype observed in the vegetative growth phase of the life cycle in which the amount of RNA measured in a cell during a cellular response to thiamine starvation is lower than normal. Total RNA or a specific RNA may be affected.
Identifier: FYPO:0001244
Synonyms: decreased RNA level during cellular response to thiamine depletion; decreased RNA level during cellular response to thiamine deprivation; decreased RNA level during cellular response to thiamine starvation during vegetative growth; decreased RNA level during cellular response to vitamin B1 starvation; decreased transcript level during cellular response to thiamine starvation; reduced RNA level during cellular response to thiamine starvation
Parent terms: is a decreased RNA level during vegetative growth
Child terms with annotated genes: RNA absent from cell during cellular response to thiamine starvation (1)

Genes whose perturbation gives this phenotype (2):
- phx1 (DNA-binding transcription factor, stationary phase-specific Phx1): phx1delta (deletion, transcript expression level) PMID:25102102
- thi1 (DNA-binding transcription factor Thi1): thi1-1 (unknown, Not assayed or wild type, transcript expression level) PMID:1644306
